ZR751
Homo sapiens, Harmonizome dataset DepMap CRISPR Gene Dependency

Link: https://depmap.org/portal/cell_line/ACH-000097
Set type: cell line
Association: gene-cell line associations by sensitivity of cell line to gene knockdown
Measurement: relative cell proliferation

Genes (403):
LMX1B, PRDM4, TRPS1, TCIRG1, TALDO1, SPATA13, KIAA1671, ZNF652, CSNK1D, UBR7, ACTN4, SSBP2, OR13C5, MLLT1, SPDEF, CARNMT1, ESR1, PRDM2, PYGO2, EMP2, MAPK7, ZNF493, QSER1, MFAP5, ASH1L,
ZNF699, RFPL3, PHTF2, DNAJC7, OR2A25, KAT6A, PTGDR2, IMPG1, ASF1B, EPB41, PAGE4, ACSM2A, KIRREL1, HRNR, RHOXF2B, ZBTB7B, LARP7, MEGF6, KLC1, PLAA, RFFL, FAM110A, HELZ, HDAC1, IFNA17,
KIDINS220, GATA3, BCL9L, KIAA1191, SIAH1, NUSAP1, ZMYND11, TTC5, PCDHB4, KLHL22, CFAP141, CABP4, ANKHD1, B3GNT1, PADI4, CNOT8, SUPT3H, EVA1C, NT5C3B, ZNF155, OR51A4, RHOD, CCNI, GPR152, IP6K1,
CDK2AP2, ZNF771, FCRLA, DPP3, LCE2D, CABP2, ZNF674, GRK2, SLPI, KIR2DL1, LRP5, ATP13A3, MRGPRE, ARFGEF3, SLC16A3, EOLA1, SH3PXD2B, ADORA1, SUPT7L, ZMIZ1, SLC39A6, BICDL2, ZNF460, DNAJC21, ST6GAL1,
ANKRD13D, CST9, GREM1, VTA1, SSBP4, SEPHS1, PRKACA, CCDC106, CYP11B1, HYAL1, FGF4, C1orf216, ZNF100, KCNT1, XPR1, KIAA0319L, GBA2, BBS1, ZNF703, ZNF33A, GANC, SMR3A, OTUD7B, SLTM, ARIH2,
ALDH3B2, SYT14, SPANXN5, CCDC87, BRPF1, TFAP2C, TTC31, DDX19B, GPCPD1, FOXA1, DNAH6, RBL2, ZFAT, LRFN4, RAB42, CYP2U1, SLC29A2, PIK3CB, KLHL12, AP5B1, DOT1L, RPTN, GGTLC1, TLE5, RAB35,
C22orf15, RHOXF2, WASHC2C, MAN1B1, GTF2I, OR5H15, IGFBP2, QRICH1, OR5P2, JSRP1, AHNAK2, SRM, CHRNA4, NABP2, KRT6A, MAP2K5, FAM177A1, UGT2A3, ZGPAT, MAP4, AKNA, ATP1B1, SPSB3, KCNC3, H4C16,
AEN, CCL7, ZNF736, FN3KRP, COBLL1, MPHOSPH6, SLC2A6, PEX5, CARD8, ARHGAP24, RETREG3, RAX2, ZFP57, CREBBP, GRHL2, NELL1, LCE6A, TMCO6, CERT1, ZNF704, MGST1, NR1D1, AHNAK, PCDHA7, CELA3A,
OR6N2, SFTPD, CXCL5, OCLN, CTSF, TESPA1, UBFD1, RUSC1, C9orf152, HSPB1, UBALD1, POFUT3, KHDRBS1, LDB1, WDR59, CNOT7, MAGEA6, ZNF35, OR5H6, ARL6IP1, FGF19, LIN37, UGT2B7, ACOT12, CHD5,
OR6T1, ZNF511, AUH, MICAL3, TLCD3B, NEBL, UBE2Q1, NKAIN4, ZCCHC17, HABP4, TRPV6, SLC9A8, UBP1, IFI27, MAF1, SYT12, ZNF764, ITPKA, OSBPL2, KCNJ4, ASB16, RNF166, TRIM28, OR51S1, DST,
AQP12B, KRTAP4-8, TP73, MRGPRF, TSACC, MSL3, DUSP22, GDF11, CHCHD7, FBXO27, RND2, PPM1G, RIMBP3, IGHMBP2, TXNRD2, CNIH2, SCGB2B2, PMEPA1, H2BC26, PUM2, DNAJA2, HP1BP3, KDM3B, TMEM200B, TMTC1,
MBTD1, FKBPL, SPATA31A3, CEP43, OLFM1, SOSTDC1, SUCLG1, DUSP8, OTUD5, TGFB1I1, SLC9B2, KMT2A, LRP1, PBX4, MINDY3, TRIM10, ZHX3, HMMR, PSG9, OR2M7, PLCB4, MED15, ELF2, INTS13, KRTAP4-4,
OAZ3, ZNF687, SAMD4B, GPC2, ATXN7L3, TOB1, NIPA2, IER3IP1, SERF2, OR5K3, RND1, ATP2B2, KRTAP4-6, CEBPB, LOXHD1, RCE1, NKAIN1, ZNF506, ADAMTSL4, CHTOP, SLC22A9, ZNF714, ANKRD61, AP1S1, ATXN1L,
ZNF91, PRR35, LRRC37B, CA1, EXO1, INPPL1, RCOR1, CCDC8, SPATA6, HIKESHI, SGMS1, IFNA4, PSG6, NPAS4, PGBD1, ADM5, ITGB1BP1, SPATA12, CREB1, PLLP, ZWILCH, PLXNA3, MEX3C, PPP6R3, TRIP12,
CCNF, GHDC, PIAS3, CD52, LRRK1, UBAP2L, MEX3A, PAQR6, TKTL1, ACP6, ARL2BP, UBE2R2, SDR39U1, SNAP25, CCS, MLF2, PPEF1, MAPKAP1, B3GNT3, PCDH12, ORAI3, CREBZF, GPR25, BRINP2, IQCE,
NCOR2, YIPF5, SACK1D, CLDN9, GNG5, DRG1, HEPACAM2, AK7, CNOT2, CHN1, MARCHF8, GOLGA6L6, OR8K1, SLC67A1, AADACL4, TNFRSF8, PTP4A2, PC, DIAPH2, SLC7A5, PIGB, CAVIN2, CRHR1, EIF4EBP3, DPEP2,
CSDC2, ZNF483, CDC42BPB
